abnormal secondary ovarian follicle morphology
Mus musculus, Mouse Genome Informatics, Mammalian Phenotype annotations of single-gene genotypes

any structural anomaly in a maturing ovarian follicle that has two or more layers of granulosa cells but lacks antra

Identifier: MP:0021106
Synonyms: abnormal folliculus ovaricus secondarius morphology; abnormal pre-antral follicle morphology; abnormal preantral follicle morphology
Parent terms: is a abnormal ovarian follicle morphology
Child terms with annotated genes: abnormal secondary ovarian follicle number (36)

Genes whose perturbation gives this phenotype (3):
- Gclm (glutamate-cysteine ligase, modifier subunit): Gclm<tm1Tjka>/Gclm<tm1Tjka> PMID:26083875
- Grem2 (gremlin 2, DAN family BMP antagonist): Grem2<em1Stpg>/Grem2<em1Stpg> PMID:34333627
- Prkaa1 (protein kinase, AMP-activated, alpha 1 catalytic subunit): Prkaa1<tm1Sbj>/Prkaa1<tm1Sbj> PMID:35459945

Further genes annotated to more specific terms (35):
Ahr, Amh, Atr, Bmi1, Cpeb3, Crybb2, Eef2k, Esr2, Foxl2, Fst, Gmnc, Gpr149, Hmmr, Hsf2bp, Inhba, Kit, Lep, Nlrp2, Nobox, Npc1, Nsmf, Ntrk2, Pabpc1l, Prop1, Rec114,
Rnf111, Sh2b1, Smad3, Sycp2l, Taf4b, Tbpl2, Tm9sf5, Tmco1, Tnfaip3, Vrk1
